Organism: Xenopus laevis
Source: Gene Ontology annotations
Aspect: molecular function
Evidence codes: IEA electronic annotation

Genes annotated directly (2):
- mpi.L: enables, IEA
- mpi.S: enables, IEA

GO term: mannose-6-phosphate isomerase activity
Catalysis of the reaction: D-mannose 6-phosphate = D-fructose 6-phosphate.
Identifier: GO:0004476
Parent terms: is a intramolecular oxidoreductase activity, interconverting aldoses and ketoses
